Gene list: PI(20:3(8Z,11Z,14Z)/18:1(11Z))
Species: Homo sapiens
Database: Harmonizome dataset HMDB Metabolites of Enzymes
Link: http://www.hmdb.ca/metabolites/HMDB09888
Set type: metabolite
Association: protein-metabolite associations by manual literature curation
Measurement: association by literature curation

Genes (80):
ACAP1, ASAP1, ATP10A, ATP10B, ATP10D, ATP11A, ATP11B, ATP11C, ATP8A1, ATP8A2, ATP8B1, ATP8B2, ATP8B3, ATP8B4, ATP9A, CAVIN2, INPP5D, INPPL1, PIGA, PIGB, PIGC, PIGF, PIGG, PIGH, PIGL,
PIGM, PIGN, PIGO, PIGQ, PIGS, PIGT, PIGU, PIGV, PIGW, PIGX, PIGY, PIGZ, PIK3C3, PIK3CA, PIK3CB, PIK3CD, PIK3CG, PIP4P1, PIP4P2, PISD, PITPNA, PITPNB, PITPNC1, PITPNM1, PITPNM2,
PITPNM3, PLA1A, PLCB1, PLCB2, PLCB3, PLCB4, PLCD1, PLCD3, PLCD4, PLCE1, PLCG1, PLCG2, PLCH1, PLCH2, PLCXD1, PLCXD2, PLCXD3, PLCZ1, PLEKHA8, PLSCR1, PLSCR2, PLSCR3, PLSCR4, PLSCR5, PLTP,
PREX1, PTDSS1, PTDSS2, PTEN, TPTE2
